Organism: Candida dubliniensis CD36
Source: Gene Ontology annotations
Aspect: molecular function
Evidence codes: IEA electronic annotation

Genes annotated directly (1):
- CD36_06280: enables, IEA

GO term: cyclin-dependent protein serine/threonine kinase activity
Cyclin-dependent catalysis of the reactions: ATP + protein serine = ADP + protein serine phosphate, and ATP + protein threonine = ADP + protein threonine phosphate.
Identifier: GO:0004693
Synonyms: CDK activity; CDK, catalytic subunit activity; cyclin-dependent protein kinase, intrinsic catalyst activity
Parent terms: is a protein serine/threonine kinase activity; is a cyclin-dependent protein kinase activity
